Organism: Danio rerio
Source: Gene Ontology annotations
Aspect: biological process
Evidence codes: IMP mutant phenotype; ISS sequence or structural similarity

Genes annotated directly (2):
- foxa2 (forkhead box A2): acts upstream of or within, IMP PMID:16875686
- tenm4 (teneurin transmembrane protein 4): involved in, ISS

GO term: central nervous system myelin formation
The process in which the wraps of cell membrane that constitute myelin are laid down around an axon by an oligodendrocyte in the central nervous system.
Identifier: GO:0032289
Synonyms: central nervous system myelin sheath formation; myelin formation in central nervous system
Parent terms: is a myelin assembly; part of central nervous system myelination
